Disease: hypotrichosis 8
Species: Homo sapiens
Database: Rat Genome Database disease ontology annotations
Description: A hypotrichosis has material basis in a autosomal recessive mutation of the LPAR6 gene on chromosome 13q14.2.
Identifier: DOID:0110705
Synonyms: HYPT8; LAH3; localized hypotrichosis, autosomal recessive 3; LPAR6-RELATED DISORDER
Parent terms: is a autosomal recessive disease; is a hypotrichosis
Evidence codes: IAGP association of genotype and phenotype

Genes annotated directly (1):
- LPAR6 (lysophosphatidic acid receptor 6): IAGP from OMIM
